Organism: Candida dubliniensis CD36
Source: Gene Ontology annotations
Aspect: molecular function
Evidence codes: IEA electronic annotation

Genes annotated directly (1):
- PTH1 (putative phosphatidate cytidylyltransferase): enables, IEA

GO term: phosphatidic acid binding
Binding to phosphatidic acid, any of a class of glycerol phosphate in which both the remaining hydroxyl groups of the glycerol moiety are esterified with fatty acids.
Identifier: GO:0070300
Synonyms: phosphatidate binding
Parent terms: is a phospholipid binding; is a anion binding
